negative regulation of T cell activation
Danio rerio, Gene Ontology annotations

Any process that stops, prevents, or reduces the frequency, rate or extent of T cell activation.

Identifier: GO:0050868
Synonyms: down regulation of T cell activation; down-regulation of T cell activation; downregulation of T cell activation; negative regulation of T lymphocyte activation; negative regulation of T-cell activation; negative regulation of T-lymphocyte activation
Parent terms: is a regulation of T cell activation; is a negative regulation of lymphocyte activation; is a negative regulation of leukocyte cell-cell adhesion
Regulates: negatively regulates T cell activation
Child terms with annotated genes: negative regulation of T cell proliferation (2); negative regulation of T cell differentiation (2); negative regulation of alpha-beta T cell activation (3); negative regulation of establishment of T cell polarity (1)
Aspect: biological process
Evidence codes: IBA biological aspect of ancestor; IEA electronic annotation

Genes annotated directly (4):
- pag1 (phosphoprotein membrane anchor with glycosphingolipid microdomains 1): involved in, IEA
- si:dkey-70p6.1 (si:dkey-70p6.1): involved in, IEA; IBA
- tnfaip8l2a (tumor necrosis factor, alpha-induced protein 8-like 2a): involved in, IBA
- tnfaip8l2b (tumor necrosis factor, alpha-induced protein 8-like 2b): involved in, IBA

Further genes annotated to more specific terms (5):
- arg1 (arginase 1)
- loxl3a (lysyl oxidase like 3a)
- ripor2 (RHO family interacting cell polarization regulator 2)
- loxl3b (lysyl oxidase like 3b)
- zgc:153759 (zgc:153759)
